Organism: Homo sapiens
Source: Alliance of Genome Resources disease annotations
Evidence codes: IAGP association of genotype and phenotype

Associated genes (1):
- HLA-B (major histocompatibility complex, class I, B): implicated, IAGP PMID:14522093

Disease: histoplasmosis
A primary systemic mycosis that results in systemic fungal infection, has material basis in Histoplasma capsulatum var capsulatum or has material basis in Histoplasma capsulatum var duboisii, transmitted by airborne spores and has symptom nonproductive cough, has symptom headache, has symptom loss of appetite and has symptom muscle pains.
Identifier: DOID:1731
Synonyms: histoplasmoses
Parent terms: is a primary systemic mycosis
